Gene set: TNIK
Organism: Homo sapiens
Source: Harmonizome dataset Hub Proteins Protein-Protein Interactions
Set type: hub protein
Association: protein-hub protein associations from aggregated protein-protein interaction data
Measurement: association by data aggregation
TRAF2 and NCK interacting kinase. Germinal center kinases (GCKs), such as TNIK, are characterized by an N-terminal kinase domain and a C-terminal GCK domain that serves a regulatory function (Fu et al., 1999 [PubMed 10521462]).[supplied by OMIM, Mar 2008] (NCBI Entrez Gene Database, 23043)
Link: http://www.ncbi.nlm.nih.gov/gene/23043

Genes (100):
ECHS1, PSMD13, PSMD6, UCHL1, CMPK1, OTUB1, NEFM, RRM1, DISC1, PCMT1, GLRX3, SF3B6, MRPL14, ACP1, GOT2, SEPTIN4, PSMA1, GOT1, FSCN1, ACTR2, PRPSAP1, DST, DHCR7, SORD, CYCS,
TEAD3, PCBP1, RAP2A, TANC1, HNRNPA3, PSMD1, SARS1, S100A9, PPP1R13B, ACAT1, EIF3M, RCC1, PSAT1, HARS1, PSMA2, SLC9A1, TFAM, PPP2R1A, RANBP1, TRAF2, COPB2, RCC2, MYL12A, TRIM2, NANS,
WWC1, TYMS, NCOR2, TRMT112, BUB3, CALM1, MYT1L, GSN, PDE4DIP, PSMC1, PRMT1, PDCD5, PCBP3, NAA15, SNRPB2, ANXA2, SOD2, RUVBL2, RPN2, DSTN, AKAP9, EMC1, ANK2, LYAR, TCF7L2,
STRAP, CNPY2, LRRC59, BCAP31, SPTBN1, TNIK, SRGAP3, CACYBP, CLU, NCK1, RPS14, EIF3H, MTHFD1, FKBP3, SET, CBR1, IMPDH2, ACAT2, PPIH, NUDC, CNKSR2, MAPK1, CALM3, TBCA, MRPS16
